Organism: Macaca mulatta
Source: Gene Ontology annotations
Aspect: biological process
Evidence codes: IEA electronic annotation

Genes annotated directly (1):
- AQP6 (aquaporin 6): involved in, IEA

Further genes annotated to more specific terms (3):
AVPR2, HAS2, HYAL2

GO term: renal water transport
The directed movement of water (H2O) by the renal system.
Identifier: GO:0003097
Parent terms: is a renal system process; is a water transport; part of renal water homeostasis
Child terms with annotated genes: renal water absorption (3)
